Organism: Rattus norvegicus
Source: Rat Genome Database disease ontology annotations
Evidence codes: IAGP association of genotype and phenotype; IDA direct assay; IEP expression pattern; IMP mutant phenotype; ISO sequence orthology

Genes annotated directly (236):
- A2m: IEP PMID:6163339
- Abcb1a: IEP PMID:17827786; IEP PMID:19152228; ISO from CTD PMID:17827786
- Abcc6 (ATP binding cassette subfamily C member 6): IEP PMID:22974786
- Abcg2: IEP PMID:19152228
- Acan: treatment, IEP PMID:25821409
- Ace: IEP PMID:20213806
- Acsl1 (acyl-CoA synthetase long-chain family member 1): ISO from CTD PMID:18988084
- Acsl4: ISO from CTD PMID:18988084
- Acsl5: ISO from CTD PMID:18988084
- Adam10: IEP PMID:23897050
- Adam17: IEP PMID:23897050
- Adipoq: IEP PMID:21681567; ISO PMID:19026984; ISO from CTD PMID:23326410
- Adk: IMP PMID:11160636
- Ahcy: IDA PMID:11123369
- Ahr: IDA PMID:26221077; ISO from CTD PMID:25194622 | exacerbates, ISO PMID:27032495
- Akt1: treatment, IDA PMID:22391142
- Alb: ISO from CTD PMID:20472598
- Alox15: ISO PMID:19675173
- Anxa1: IMP PMID:10403283; ISO PMID:23267026
- Anxa2: ameliorates, IMP PMID:24819400
- Aoc3 (amine oxidase, copper containing 3): IMP PMID:16947396
- Apoa4: IEP PMID:10892728
- Arrb1: IEP PMID:20965243
- Arrb2: IEP PMID:20965243
- Atf3: ISO from CTD PMID:40010574
- Atic: IMP PMID:17408934
- Bax: IEP PMID:21199477 | treatment, IEP PMID:22978269
- Bcl2: IEP PMID:21199477 | treatment, IEP PMID:22978269
- Bdkrb1: IMP PMID:15001555
- Bglap: ISO PMID:21406003
- Btk: treatment, IMP PMID:22228807; IMP PMID:32083858
- C3: ISO PMID:20051658 | treatment, IDA PMID:7347767
- C5: IMP PMID:12355496; ISO PMID:20975959
- Cabin1 (calcineurin binding protein 1): ISO PMID:22275266
- Calca: ISO from CTD PMID:16690336
- Cat: ISO from CTD PMID:22450443
- Cbl: treatment, IDA PMID:16984225
- Cblb: IMP PMID:16984225
- Ccl2: IEP PMID:17052673; IEP PMID:18726678; IMP PMID:18292571 | treatment, IDA PMID:24583103
- Ccl3: IEP PMID:17052673
- Ccl5: IEP PMID:17052673; IMP PMID:9637726
- Ccl7: onset, ISO PMID:17178563
- Ccn1: ameliorates, IMP PMID:27653023
- Ccr1: IEP PMID:14674010; ISO PMID:18608173
- Ccr2: IEP PMID:16320322
- Ccr5: IEP PMID:14674010 | treatment, IEP PMID:22289897
- Cd28: IEP PMID:18601859
- Cd4: treatment, IMP PMID:12010568; ISO PMID:15479897
- Cd40: ISO PMID:20435931
- Cd40lg: IEP PMID:22611405; ISO PMID:7689748 | treatment, IDA PMID:27218142
- Cd44 (CD44 molecule): IEP PMID:8639178
- Cd46: ISO PMID:21852528
- Cd59b: IDA PMID:14519760
- Cd69: ISO from CTD PMID:12882836
- Cd80: ISO PMID:22004797
- Cdc42: ISO PMID:21266780
- Cdkn2a: treatment, ISO PMID:10395320
- Cfh: ISO PMID:19828624
- Chit1: treatment, IEP PMID:35094663
- Col2a1: ISO from CTD PMID:16200597
- Cp: IEP PMID:19205849; ISO from CTD PMID:19330884
- Cpox: IEP PMID:9173682
- Crhr1 (corticotropin releasing hormone receptor 1): IMP PMID:17550594
- Crp: ISO from CTD PMID:19330884
- Csf1: IEP PMID:32510872
- Csf1r: treatment, IMP PMID:18434589
- Csf3: treatment, ISO PMID:12742377
- Csk: IMP PMID:10411542
- Ctla4: ISO PMID:7543497 | treatment, IMP PMID:22354915
- Ctsb: IEP PMID:17195213
- Ctsk: IEP PMID:15353610
- Ctss: ISO PMID:21439785
- Cx3cl1: IEP PMID:11465708
- Cx3cr1: IEP PMID:11465708; IEP PMID:17123734
- Cxcl1: IEP PMID:19096963
- Cxcl6: severity, IMP PMID:10358204
- Ddr2: ameliorates, ISO PMID:24819400
- Dhodh: IMP PMID:15182735
- Dnase2: ISO from CTD PMID:20974942
- Dnmt1 (DNA methyltransferase 1): ISO from CTD PMID:25194984
- Drd1: IEP PMID:23762129 | treatment, IDA PMID:23762129
- Drd2: IEP PMID:23762129 | treatment, IDA PMID:23762129
- Edn1: ISO PMID:22249931
- Egfr: ISO from CTD PMID:7589090
- Esr1: treatment, ISO PMID:20112355
- Esr2 (estrogen receptor 2): IDA PMID:16269464
- F2: ISO PMID:21436072
- F2r: severity, ISO PMID:19674841
- F2rl1: ISO PMID:12511586
- Faslg: treatment, IMP PMID:22354915
- Fcgr1a: IEP PMID:32510872; ISO from CTD PMID:12875993; ISO PMID:16670289
- Fcgr2a: ISO PMID:16623928 | onset, ISO PMID:18354234
- Fcgr2b: ISO PMID:23341540
- Fgf8: IMP PMID:18699993
- Fgfr1: ISO PMID:22833219
- Flt1: ISO PMID:19180491
- Flt3: IAGP PMID:10857786
- Fos: treatment, IEP PMID:24186846
- Foxp3: IEP PMID:23643080 | treatment, IEP PMID:29264841
- Gja1: IMP PMID:23165424
- Gli1: treatment, IEP PMID:25821409
- Gpi: ISO PMID:23911657
- Grin1: IEP PMID:24206074
- Grin3a: IEP PMID:24206074
- Grk2: IEP PMID:28653218 | disease progression, IEP PMID:28349925 | treatment, IEP PMID:28631356; IEP PMID:29473135
- Grn: ISO PMID:21393509
- Gsk3b: ISO from CTD PMID:16713974
- Gusb: treatment, IEP PMID:827200
- Havcr2: IEP PMID:25264706
- Hdac6: treatment, ISO PMID:23541634
- Hif1a: treatment, IDA PMID:21679445
- Hmgb1 (high mobility group box 1): IEP PMID:12384917
- Hmgcr: ISO PMID:17119970
- Hp (haptoglobin): IEP PMID:12801280; IEP PMID:15899029
- Hspd1: IDA PMID:10882416; IDA PMID:15529360
- Ifng: IMP PMID:12412757; ISO from CTD PMID:19203382; ISO PMID:7774621
- Igf1: IEP PMID:19246225
- Igfbp3: IEP PMID:14642797
- Ikbkb: IMP PMID:19652024 | treatment, ISO PMID:21087862
- Ikbkg: treatment, IDA PMID:16684367
- Il10: IEP PMID:19169271; IEP PMID:19193354; ISO PMID:15270736; 1 more | treatment, IDA PMID:22052031; IEP PMID:23140046
- Il13 (interleukin 13): ISO from CTD PMID:10444273; ISO PMID:17665443 | treatment, IMP PMID:11860705
- Il15: ISO PMID:20188418
- Il17a: IEP PMID:23377547; IMP PMID:20925596; ISO PMID:20925596; 1 more | treatment, IDA PMID:21194185; IEP PMID:30851579
- Il17f: treatment, IEP PMID:30851579
- Il18: IMP PMID:15147345 | disease progression, IEP PMID:19096963
- Il1a: IDA PMID:20379758; IEP PMID:19169271
- Il1b: IDA PMID:21557995; IEP PMID:23140046; ISO from CTD PMID:19330884 | treatment, IEP PMID:24028507; IEP PMID:29408684
- Il1rl1: ISO from CTD PMID:20472598
- Il1rn: IEP PMID:10921508; ISO PMID:15270736; ISO PMID:22267332; 1 more | treatment, ISO PMID:12727108
- Il2: IEP PMID:19169271 | treatment, IDA PMID:2492102
- Il20: IMP PMID:20722035
- Il2ra: IDA PMID:17928458
- Il33: ISO from CTD PMID:20472598
- Il4: IMP PMID:16869003; ISO from CTD PMID:10444273 | treatment, IEP PMID:23140046; ISO PMID:23972727
- Il6: ISO from CTD PMID:20131233 | treatment, IDA PMID:8607900; IEP PMID:24028507; IMP PMID:23503893; 1 more
- Il6st: ISO PMID:20626857
- Itga4: treatment, IMP PMID:12969328
- Itgb2: IMP PMID:8881759
- Itgb3: IMP PMID:16869003
- Jag1: ISO PMID:19265135
- Jak1: treatment, IMP PMID:29452839
- Jak2: treatment, IDA PMID:22800927; IDA PMID:23711144; ISO PMID:22339472
- Jak3: treatment, IEP PMID:21434883; IMP PMID:18234077; IMP PMID:25762693
- Kcnn4: ameliorates, ISO PMID:25131209
- Klkb1: IEP PMID:9783057; IMP PMID:22739815
- Kng2: IEP PMID:1996642; IEP PMID:9214434
- Kyat1: IMP PMID:16984225
- Lep: ISO from CTD PMID:15142272
- Lgals3: IEP PMID:16507131
- Map3k5: ISO PMID:16331767
- Mif: IDA PMID:10765927
- Mir146a: ISO PMID:22660635
- Mir152: IEP PMID:25194984; ISO from CTD PMID:25194984
- Mir23b (microRNA 23b): ISO PMID:22660635 | treatment, ISO PMID:22660635
- Mir26a1: ISO from CTD PMID:24423102
- Mmp1: IDA PMID:21108488; IDA PMID:21288455; IEP PMID:24011916
- Mmp13 (matrix metallopeptidase 13): treatment, IDA PMID:11435459; IEP PMID:24244039
- Mmp3 (matrix metallopeptidase 3): IEP PMID:24244039; ISO PMID:20703013; ISO from CTD PMID:20974942 | treatment, IEP PMID:21679445; IEP PMID:24011916; ISO PMID:24244039
- Mmp9: IEP PMID:17463159
- Mpo: ISO from CTD PMID:22450443
- mt-Atp8: susceptibility, ISO PMID:19759059
- Mtor: treatment, IEP PMID:22391142
- Myd88: ISO PMID:20131263
- Myod1: treatment, IEP PMID:23781298
- Myog: treatment, IDA PMID:23781298
- Ncf1: severity, IAGP PMID:12461526
- Nod2 (nucleotide-binding oligomerization domain containing 2): ISO PMID:20131263; ISO PMID:21424514
- Nos2: IMP PMID:12826065; ISO PMID:21880869
- Nos3: treatment, IEP PMID:29337196
- Npsr1: treatment, IMP PMID:24884567
- Nqo1: severity, ISO PMID:16905546
- Nr1h2: ISO PMID:21859686
- Nr1h3: ISO PMID:21859686
- Nr3c1: treatment, IEP PMID:30967782
- Nras: IEP PMID:18706093
- Nts: IEP PMID:8518953
- Orm1: IEP PMID:16166348
- P2ry12: IMP PMID:22028806
- Pam: IDA PMID:17138865
- Parp1: severity, ISO PMID:16356201
- Pdyn: treatment, IEP PMID:25102697
- Pecam1: ISO PMID:21982514; ISO PMID:22548760 | severity, ISO PMID:14613294
- Pgf: ISO PMID:19180491
- Pik3cd: ISO PMID:18412166
- Pik3cg: ISO PMID:18412166; ISO PMID:20374644
- Plau: ISO PMID:20973954
- Pomc: treatment, IEP PMID:25102697
- Prdm1: ISO from CTD PMID:36181686
- Prkaa1: ISO from CTD PMID:40010574
- Prkaa2: ISO from CTD PMID:40010574
- Ptch1: treatment, IEP PMID:25821409
- Ptger2: disease progression, IEP PMID:11207665 | treatment, IEP PMID:29473135
- Ptger4: ISO from CTD PMID:18287210 | disease progression, IEP PMID:11207665 | treatment, IEP PMID:29473135; IMP PMID:18287210; ISO PMID:20423341
- Ptges: IEP PMID:12707354
- Ptges3: IEP PMID:12707354
- Ptgir: disease progression, IEP PMID:11207665
- Ptgs1: IEP PMID:22289897
- Ptgs2: IEP PMID:22289897; IMP PMID:18758904; ISO PMID:21765105
- Ptpn22: IEP PMID:24998229
- Rag2: ISO from CTD PMID:20974942
- RT1-Db1: ISO PMID:19950279; ISO PMID:21665435
- S100a8: IEP PMID:8343166
- S100a9: IEP PMID:8343166
- Serpinc1: IEP PMID:22781611
- Sfrp4: ISO from CTD PMID:25194984
- Shh: treatment, IEP PMID:25821409
- Slc11a1: severity, ISO PMID:17122779
- Slpi: IEP PMID:9744360 | treatment, IEP PMID:10449524
- Smad3 (SMAD family member 3): treatment, IEP PMID:28501981
- Smo: treatment, IEP PMID:25821409
- Socs3: IEP PMID:16507131
- Spn (sialophorin): IMP PMID:7927732
- Stat1: IDA PMID:14674010; ISO from CTD PMID:15188379
- Stat3 (signal transducer and activator of transcription 3): ISO from CTD PMID:15188379 | treatment, IDA PMID:23711144
- Tac1: ISO from CTD PMID:9259450
- Tgfb1: IEP PMID:29763498
- Tgfbr2: IEP PMID:9010265
- Thbd: ISO PMID:16879225
- Timp4: IMP PMID:12483743
- Tjp1 (tight junction protein 1): IEP PMID:18848892
- Tlr2: IEP PMID:21725847; ISO PMID:20131263 | treatment, IEP PMID:30841475; IEP PMID:32186105; IEP PMID:32945496
- Tlr3: IEP PMID:20500834; IMP PMID:20500834
- Tlr4: treatment, IEP PMID:30841475
- Tnf (tumor necrosis factor): IEP PMID:19169271; IEP PMID:24394943; ISO from CTD PMID:19203382 | treatment, IDA PMID:23052485; IEP PMID:21690068; IEP PMID:23140046; 2 more
- Tnfrsf11b: IEP PMID:16696922; ISO from CTD PMID:23333834 | treatment, IEP PMID:24066131
- Tnfrsf1a: treatment, IDA PMID:23052485; IEP PMID:21690068; ISO PMID:20370892
- Tnfrsf1b: ISO PMID:21463515 | treatment, IDA PMID:23052485; IEP PMID:21690068
- Trpv2: treatment, ISO PMID:25869297
- Txndc5: ISO from CTD PMID:23326410
- Tymp: ISO from CTD PMID:39732205
- Vegfa: ISO from CTD PMID:26221077
- Vim: IDA PMID:7516431
- Vip: IDA PMID:19055696; ISO PMID:21998117
- Xdh: IEP PMID:25870945
- Xylt1: IEP PMID:19001053

Disease: Experimental Arthritis
ARTHRITIS that is induced in experimental animals. Immunological methods and infectious agents can be used to develop experimental arthritis models. These methods include injections of stimulators of the immune response, such as an adjuvant (ADJUVANTS, IMMUNOLOGIC) or COLLAGEN.
Identifier: DOID:9002457
Synonyms: Adjuvant Arthritis; Arthritis, Adjuvant-Induced; Collagen Arthritides; Collagen Arthritis; Collagen-Induced Arthritides; Collagen-Induced Arthritis
Parent terms: is a arthritis; is a Animal Disease Models
